Compound: SCH442416
Species: Homo sapiens
Database: DGIdb

Targets (4):
- ADORA1 (adenosine A1 receptor): inhibitor; GuideToPharmacology, TTD
- ADORA2A (adenosine A2a receptor): inhibitor; GuideToPharmacology, TTD
- ADORA2B (adenosine A2b receptor): inhibitor; GuideToPharmacology
- ADORA3 (adenosine A3 receptor): inhibitor; GuideToPharmacology, TTD
